GO term: sodium:ammonium:chloride symporter activity
Species: Rattus norvegicus
Database: Gene Ontology annotations
Description: Enables the transfer of a solute or solutes from one side of a membrane to the other according to the reaction: Na+(out) + NH4+(out) + Cl-(out) = Na+(in) + NH4+(in) + Cl-(in).
Identifier: GO:7770002
Parent terms: is a sodium:chloride symporter activity
Aspect: molecular function
Evidence codes: ISS sequence or structural similarity

Genes annotated directly (1):
- Slc12a1 (solute carrier family 12 member 1): enables, ISS (part of transepithelial ammonium transport)
